branching involved in mammary gland duct morphogenesis
Sus scrofa, Gene Ontology annotations

The process in which the branching structure of the mammary gland duct is generated and organized. The mammary gland is a large compound sebaceous gland that in female mammals is modified to secrete milk.

Identifier: GO:0060444
Synonyms: mammary gland branching morphogenesis
Parent terms: is a branching morphogenesis of an epithelial tube; part of mammary gland duct morphogenesis
Aspect: biological process
Evidence codes: IEA electronic annotation

Genes annotated directly (1):
- EPHA2 (EPH receptor A2): involved in, IEA
